MRPS15 (Homo sapiens): relations recorded in curated interaction databases

MRPS15 interacts with ABT1 (BioGRID) [PMID 33961781]; ACSL4 (IntAct/BioGRID) [PMID 26496610]; AGO1 (IntAct) [PMID 17932509]; ALYREF (IntAct/BioGRID) [PMID 30833792]; ATAD3A (IntAct) [PMID 22453275]; ATAD3B (IntAct) [PMID 22453275]; AURKAIP1 (IntAct/BioGRID) [PMID 29568061, 32737313, 33961781]; BAP1 (BioGRID) [PMID 35446349]; BMP4 (BioGRID) [PMID 27684187]; CAND1 (IntAct/BioGRID) [PMID 21145461]; CBX6 (BioGRID) [PMID 33961781]; CDC14B (BioGRID) [PMID 27432908]; CDC73 (IntAct/BioGRID) [PMID 26496610]; CFTR (IntAct) [PMID 36012204]; CGAS (BioGRID) [PMID 30471916]; CHCHD1 (IntAct) [PMID 32737313]; CLPP (BioGRID) [PMID 31056398]; COPS5 (IntAct/BioGRID) [PMID 21145461]; COQ2 (BioGRID) [PMID 27499296]; COQ4 (BioGRID) [PMID 27499296]; COX8A (BioGRID) [PMID 34079125]; CTCF (BioGRID) [PMID 33961781]; CUL3 (IntAct/BioGRID) [PMID 21145461]; CUL7 (BioGRID) [PMID 31343991]; DAP3 (IntAct/BioGRID) [PMID 28514442, 32737313, 33961781].
MRPS15 interacts with DUSP11 (BioGRID) [PMID 27432908]; ERAL1 (BioGRID) [PMID 33961781]; ERBB3 (IntAct/BioGRID) [PMID 35384245]; ESR1 (IntAct) [PMID 21182203]; ESR2 (IntAct/BioGRID) [PMID 21182203]; EXOC8 (IntAct/BioGRID) [PMID 30021884]; FZR1 (BioGRID) [PMID 33306668]; GADD45GIP1 (IntAct) [PMID 32737313]; GFM1 (IntAct) [PMID 32737313]; GNL2 (BioGRID) [PMID 33961781]; GRSF1 (BioGRID) [PMID 23473034]; H1-1 (IntAct/BioGRID) [PMID 30021884]; H1-7 (BioGRID) [PMID 33961781]; H2AC11 (BioGRID) [PMID 33961781]; H2AC13 (BioGRID) [PMID 33961781]; H2AC15 (BioGRID) [PMID 33961781]; H2AC16 (BioGRID) [PMID 33961781]; H2AC17 (BioGRID) [PMID 33961781]; HABP4 (BioGRID) [PMID 28695742]; HEXIM1 (BioGRID) [PMID 29845934]; HNF4A (BIND) [PMID 14988562]; HNRNPA1 (BioGRID) [PMID 25324306]; HNRNPU (IntAct/BioGRID) [PMID 26496610]; HSPD1 (IntAct/BioGRID) [PMID 29568061]; JMJD4 (IntAct/BioGRID) [PMID 24981860].
MRPS15 interacts with JUN (IntAct) [PMID 25609649]; KLF12 (IntAct/BioGRID) [PMID 35140242]; KLF15 (IntAct/BioGRID) [PMID 35140242]; KLF4 (IntAct/BioGRID) [PMID 35140242]; L1TD1 (IntAct) [PMID 25702638]; LARP7 (BioGRID) [PMID 29845934]; LHX1 (IntAct/BioGRID) [PMID 35140242]; LHX2 (IntAct/BioGRID) [PMID 35140242]; LIN28A (BioGRID) [PMID 33961781]; MAFB (BioGRID) [PMID 31822558]; MAST1 (IntAct/BioGRID) [PMID 32707033]; MCAT (IntAct/BioGRID) [PMID 28514442, 33961781]; MCRS1 (IntAct/BioGRID) [PMID 28514442, 33961781]; MEPCE (BioGRID) [PMID 29845934]; METTL14 (BioGRID) [PMID 36597993]; METTL17 (BioGRID) [PMID 32877691, 33961781]; MPP1 (IntAct/BioGRID) [PMID 26496610]; MRPL10 (IntAct) [PMID 32737313]; MRPL11 (IntAct/BioGRID) [PMID 32737313, 32877691]; MRPL12 (IntAct) [PMID 32737313]; MRPL13 (IntAct) [PMID 32737313]; MRPL14 (IntAct) [PMID 32737313]; MRPL15 (IntAct) [PMID 32737313]; MRPL16 (IntAct) [PMID 32737313]; MRPL17 (IntAct) [PMID 32737313].
MRPS15 interacts with MRPL19 (IntAct) [PMID 32737313]; MRPL2 (IntAct) [PMID 32737313]; MRPL20 (IntAct) [PMID 32737313]; MRPL21 (IntAct) [PMID 32737313]; MRPL23 (IntAct) [PMID 32737313]; MRPL24 (IntAct) [PMID 32737313]; MRPL27 (IntAct) [PMID 32737313]; MRPL28 (IntAct) [PMID 32737313]; MRPL3 (IntAct) [PMID 32737313]; MRPL30 (IntAct) [PMID 32737313]; MRPL32 (IntAct) [PMID 32737313]; MRPL33 (IntAct) [PMID 32737313]; MRPL34 (IntAct) [PMID 32737313]; MRPL35 (IntAct) [PMID 32737313]; MRPL36 (IntAct) [PMID 32737313]; MRPL37 (IntAct) [PMID 32737313]; MRPL38 (IntAct) [PMID 32737313]; MRPL39 (IntAct) [PMID 32737313]; MRPL4 (IntAct) [PMID 32737313]; MRPL40 (IntAct) [PMID 32737313]; MRPL41 (IntAct) [PMID 32737313]; MRPL42 (IntAct) [PMID 32737313]; MRPL43 (IntAct) [PMID 32737313]; MRPL44 (IntAct) [PMID 32737313]; MRPL45 (IntAct) [PMID 32737313].
MRPS15 interacts with MRPL46 (IntAct) [PMID 32737313]; MRPL47 (IntAct) [PMID 32737313]; MRPL48 (IntAct) [PMID 32737313]; MRPL49 (IntAct) [PMID 32737313]; MRPL50 (IntAct) [PMID 32737313]; MRPL51 (IntAct) [PMID 32737313]; MRPL53 (IntAct) [PMID 32737313]; MRPL54 (IntAct) [PMID 32737313]; MRPL55 (IntAct) [PMID 32737313]; MRPL57 (IntAct) [PMID 32737313]; MRPL58 (IntAct/BioGRID) [PMID 20186120, 32737313]; MRPL9 (IntAct) [PMID 32737313]; MRPS10 (IntAct/BioGRID) [PMID 28514442, 32737313, 33961781]; MRPS11 (IntAct/BioGRID) [PMID 28514442, 32737313, 33961781]; MRPS12 (IntAct/BioGRID) [PMID 32737313, 33961781]; MRPS14 (IntAct/BioGRID) [PMID 28514442, 32737313, 33961781]; MRPS16 (IntAct/BioGRID) [PMID 32737313, 33961781]; MRPS17 (IntAct/BioGRID) [PMID 32737313, 33961781]; MRPS18A (IntAct) [PMID 32737313]; MRPS18B (IntAct/BioGRID) [PMID 32737313, 33961781]; MRPS18C (IntAct/BioGRID) [PMID 32737313, 33961781]; MRPS2 (IntAct/BioGRID) [PMID 28514442, 32737313, 33961781]; MRPS21 (IntAct/BioGRID) [PMID 28514442, 32737313, 33961781]; MRPS22 (IntAct/BioGRID) [PMID 28514442, 32737313, 33961781]; MRPS23 (IntAct/BioGRID) [PMID 28514442, 32737313, 33961781].
MRPS15 interacts with MRPS24 (IntAct/BioGRID) [PMID 28514442, 32737313, 33961781]; MRPS25 (IntAct/BioGRID) [PMID 28514442, 32737313, 33961781]; MRPS26 (IntAct/BioGRID) [PMID 28514442, 32737313, 33961781]; MRPS27 (IntAct/BioGRID) [PMID 22841715, 28514442, 32737313, 33961781]; MRPS28 (IntAct/BioGRID) [PMID 28514442, 32737313, 33961781]; MRPS30 (IntAct) [PMID 32737313]; MRPS31 (IntAct/BioGRID) [PMID 26186194, 28514442, 32737313, 33961781]; MRPS33 (IntAct/BioGRID) [PMID 28514442, 32737313, 33961781]; MRPS34 (IntAct/BioGRID) [PMID 28514442, 32737313, 33961781]; MRPS35 (IntAct/BioGRID) [PMID 28514442, 32737313, 33961781]; MRPS5 (IntAct/BioGRID) [PMID 26186194, 28514442, 32737313, 33961781]; MRPS6 (IntAct/BioGRID) [PMID 28514442, 32737313, 33961781]; MRPS7 (IntAct/BioGRID) [PMID 28514442, 32737313, 33961781]; MRPS9 (IntAct/BioGRID) [PMID 28514442, 32737313, 33961781]; MTIF2 (BioGRID) [PMID 32877691]; MTRES1 (BioGRID) [PMID 32877691]; MYC (BioGRID) [PMID 29467282, 35013218]; MYCN (BioGRID) [PMID 35013218]; MYO3B (IntAct/BioGRID) [PMID 32707033]; NOA1 (IntAct/BioGRID) [PMID 28514442, 33961781]; ORC1 (IntAct/BioGRID) [PMID 26496610]; P2RY6 (IntAct/BioGRID) [PMID 30833792]; PDHA1 (BioGRID) [PMID 34079125]; PHF8 (IntAct/BioGRID) [PMID 26496610]; PLEKHA4 (BioGRID) [PMID 31091453].
MRPS15 interacts with POU5F1 (BioGRID) [PMID 26687479]; PRKACB (IntAct/BioGRID) [PMID 28514442, 33961781]; PRKACG (IntAct/BioGRID) [PMID 28514442, 33961781]; PRKAR1B (IntAct/BioGRID) [PMID 28514442, 33961781]; PRKN (BioGRID) [PMID 24244333, 35256949]; PRR3 (BioGRID) [PMID 33961781]; PTCD3 (IntAct/BioGRID) [PMID 19427859, 28514442, 32737313, 33961781]; PTPRR (IntAct/BioGRID) [PMID 31980649]; RBM39 (BioGRID) [PMID 35271311]; RBMS2 (BioGRID) [PMID 33961781]; RCHY1 (BioGRID) [PMID 34091597]; RECQL4 (BioGRID) [PMID 29229926]; REXO1L1P (IntAct/BioGRID) [PMID 30021884]; RPL10 (BioGRID) [PMID 33961781]; RPL19 (BioGRID) [PMID 33961781]; RPL6 (BioGRID) [PMID 33961781]; RPS6 (IntAct/BioGRID) [PMID 29568061, 33961781]; RPS8 (BioGRID) [PMID 33961781]; RPS9 (BioGRID) [PMID 33961781]; SERBP1 (BioGRID) [PMID 28695742]; SNRNP70 (BioGRID) [PMID 29802200]; SNRPA (BioGRID) [PMID 35271311]; SRC (IntAct/BioGRID) [PMID 31980649]; SRSF1 (BioGRID) [PMID 33961781]; SRSF3 (BioGRID) [PMID 33961781].
MRPS15 interacts with SRSF7 (BioGRID) [PMID 33961781]; STRBP (IntAct/BioGRID) [PMID 28514442, 33961781]; TCF7L2 (IntAct/BioGRID) [PMID 30833792]; THAP12 (BioGRID) [PMID 33961781]; TIPARP (BioGRID) [PMID 35439318]; TMA16 (BioGRID) [PMID 35271311]; TRA2A (IntAct/BioGRID) [PMID 26186194, 28514442, 33961781]; TRIM28 (BioGRID) [PMID 29955894]; TRMT10B (IntAct/BioGRID) [PMID 26186194, 28514442, 33961781]; VPS16 (IntAct/BioGRID) [PMID 26496610]; ZC3H18 (IntAct) [PMID 29298432]; ZC3H3 (BioGRID) [PMID 33961781]; ZFC3H1 (BioGRID) [PMID 33961781]; ZKSCAN8 (BioGRID) [PMID 33961781]; ZNF460 (BioGRID) [PMID 33961781]; ZNF574 (BioGRID) [PMID 33961781]; ZNF579 (IntAct/BioGRID) [PMID 28514442, 33961781]; ZRANB1 (BioGRID) [PMID 35944360].
MRPS15 is in a complex with AURKAIP1 (IntAct) [PMID 14681455, 25838379, 26789594, 27023846]; CHCHD1 (IntAct) [PMID 14681455, 25838379, 26789594, 27023846]; DAP3 (IntAct/CORUM) [PMID 14681386, 14681455, 25838379, 26789594, 27023846]; KGD4 (CORUM) [PMID 14681386]; LACTB (CORUM) [PMID 14681386]; MRPL1 (CORUM) [PMID 14681386]; MRPL10 (CORUM) [PMID 14681386]; MRPL11 (CORUM) [PMID 14681386]; MRPL12 (CORUM) [PMID 14681386]; MRPL13 (CORUM) [PMID 14681386]; MRPL14 (CORUM) [PMID 14681386]; MRPL15 (CORUM) [PMID 14681386]; MRPL16 (CORUM) [PMID 14681386]; MRPL17 (CORUM) [PMID 14681386]; MRPL18 (CORUM) [PMID 14681386]; MRPL19 (CORUM) [PMID 14681386]; MRPL2 (CORUM) [PMID 14681386]; MRPL20 (CORUM) [PMID 14681386]; MRPL21 (CORUM) [PMID 14681386]; MRPL22 (CORUM) [PMID 14681386]; MRPL23 (CORUM) [PMID 14681386]; MRPL24 (CORUM) [PMID 14681386]; MRPL27 (CORUM) [PMID 14681386]; MRPL28 (CORUM) [PMID 14681386]; MRPL3 (CORUM) [PMID 14681386].
MRPS15 is in a complex with MRPL30 (CORUM) [PMID 14681386]; MRPL32 (CORUM) [PMID 14681386]; MRPL33 (CORUM) [PMID 14681386]; MRPL34 (CORUM) [PMID 14681386]; MRPL35 (CORUM) [PMID 14681386]; MRPL36 (CORUM) [PMID 14681386]; MRPL37 (CORUM) [PMID 14681386]; MRPL38 (CORUM) [PMID 14681386]; MRPL39 (CORUM) [PMID 14681386]; MRPL4 (CORUM) [PMID 14681386]; MRPL40 (CORUM) [PMID 14681386]; MRPL41 (CORUM) [PMID 14681386]; MRPL42 (CORUM) [PMID 14681386]; MRPL43 (CORUM) [PMID 14681386]; MRPL44 (CORUM) [PMID 14681386]; MRPL45 (CORUM) [PMID 14681386]; MRPL46 (CORUM) [PMID 14681386]; MRPL47 (CORUM) [PMID 14681386]; MRPL48 (CORUM) [PMID 14681386]; MRPL49 (CORUM) [PMID 14681386]; MRPL50 (CORUM) [PMID 14681386]; MRPL51 (CORUM) [PMID 14681386]; MRPL52 (CORUM) [PMID 14681386]; MRPL53 (CORUM) [PMID 14681386]; MRPL54 (CORUM) [PMID 14681386].
MRPS15 is in a complex with MRPL55 (CORUM) [PMID 14681386]; MRPL9 (CORUM) [PMID 14681386]; MRPS10 (IntAct/CORUM) [PMID 14681386, 14681455, 25838379, 26789594, 27023846]; MRPS11 (IntAct/CORUM) [PMID 14681386, 14681455, 25838379, 26789594, 27023846]; MRPS12 (IntAct/CORUM) [PMID 14681386, 14681455, 25838379, 26789594, 27023846]; MRPS14 (IntAct/CORUM) [PMID 14681386, 14681455, 25838379, 26789594, 27023846]; MRPS16 (IntAct/CORUM) [PMID 14681386, 14681455, 25838379, 26789594, 27023846]; MRPS17 (IntAct/CORUM) [PMID 14681386, 14681455, 25838379, 26789594, 27023846]; MRPS18A (CORUM) [PMID 14681386]; MRPS18B (IntAct/CORUM) [PMID 14681386, 14681455, 25838379, 26789594, 27023846]; MRPS18C (IntAct/CORUM) [PMID 14681386, 14681455, 25838379, 26789594, 27023846]; MRPS2 (IntAct/CORUM) [PMID 14681386, 14681455, 25838379, 26789594, 27023846]; MRPS21 (IntAct/CORUM) [PMID 14681386, 14681455, 25838379, 26789594, 27023846]; MRPS22 (IntAct/CORUM) [PMID 14681386, 14681455, 25838379, 26789594, 27023846]; MRPS23 (IntAct/CORUM) [PMID 14681386, 14681455, 25838379, 26789594, 27023846]; MRPS24 (IntAct/CORUM) [PMID 14681386, 14681455, 25838379, 26789594, 27023846]; MRPS25 (IntAct/CORUM) [PMID 14681386, 14681455, 25838379, 26789594, 27023846]; MRPS26 (IntAct/CORUM) [PMID 14681386, 14681455, 25838379, 26789594, 27023846]; MRPS27 (IntAct/CORUM) [PMID 14681386, 14681455, 25838379, 26789594, 27023846]; MRPS28 (IntAct/CORUM) [PMID 14681386, 14681455, 25838379, 26789594, 27023846]; MRPS30 (CORUM) [PMID 14681386]; MRPS31 (IntAct/CORUM) [PMID 14681386, 14681455, 25838379, 26789594, 27023846]; MRPS33 (IntAct/CORUM) [PMID 14681386, 14681455, 25838379, 26789594, 27023846]; MRPS34 (IntAct/CORUM) [PMID 14681386, 14681455, 25838379, 26789594, 27023846]; MRPS35 (IntAct/CORUM) [PMID 14681386, 14681455, 25838379, 26789594, 27023846].
MRPS15 is in a complex with MRPS5 (IntAct/CORUM) [PMID 14681386, 14681455, 25838379, 26789594, 27023846]; MRPS6 (IntAct/CORUM) [PMID 14681386, 14681455, 25838379, 26789594, 27023846]; MRPS7 (IntAct/CORUM) [PMID 14681386, 14681455, 25838379, 26789594, 27023846]; MRPS9 (IntAct/CORUM) [PMID 14681386, 14681455, 25838379, 26789594, 27023846]; PTCD3 (IntAct) [PMID 14681455, 25838379, 26789594, 27023846].